Organism: Sus scrofa
Source: Gene Ontology annotations
Aspect: biological process
Evidence codes: IBA biological aspect of ancestor; IEA electronic annotation

Genes annotated directly (2):
- COG2 (component of oligomeric golgi complex 2): involved in, IBA; IEA
- TRAPPC10 (trafficking protein particle complex subunit 10): involved in, IBA; IEA

Genes annotated directly: involved in, IEA (6):
- RAB33B (RAB33B, member RAS oncogene family)
- COG6 (component of oligomeric golgi complex 6)
- COG5 (component of oligomeric golgi complex 5)
- COG3 (component of oligomeric golgi complex 3)
- COG1 (component of oligomeric golgi complex 1)
- COPB2 (COPI coat complex subunit beta 2)

Genes annotated directly: involved in, IBA (10):
- VTI1A (vesicle transport through interaction with t-SNAREs 1A)
- TRAPPC3L (trafficking protein particle complex subunit 3L)
- GOSR2 (golgi SNAP receptor complex member 2)
- VTI1B (vesicle transport through interaction with t-SNAREs 1B)
- NSF (N-ethylmaleimide sensitive factor, vesicle fusing ATPase)
- COPZ2 (COPI coat complex subunit zeta 2)
- COPB1 (COPI coat complex subunit beta 1)
- YKT6 (YKT6 v-SNARE homolog)
- TRAPPC9 (trafficking protein particle complex subunit 9)
- TRAPPC3 (trafficking protein particle complex subunit 3)

Further genes annotated to more specific terms (6):
COG4 COG8 DOP1A DOP1B GOLGA5 GOSR1

GO term: intra-Golgi vesicle-mediated transport
The directed movement of substances within the Golgi, mediated by small transport vesicles. These either fuse with the cis-Golgi or with each other to form the membrane stacks known as the cis-Golgi reticulum (network).
Identifier: GO:0006891
Synonyms: intra-Golgi transport
Parent terms: is a Golgi vesicle transport
Child terms with annotated genes: retrograde transport, vesicle recycling within Golgi (9); inter-Golgi cisterna vesicle-mediated transport (1)
